GO term: cellular response to genistein
Species: Homo sapiens
Database: Gene Ontology annotations
Description: Any process that results in a change in state or activity of a cell (in terms of movement, secretion, enzyme production, gene expression, etc.) as a result of a genistein stimulus.
Identifier: GO:0071412
Parent terms: is a response to genistein; is a cellular response to hydroxyisoflavone
Aspect: biological process
Evidence codes: IDA direct assay; IEA electronic annotation

Genes annotated directly (2):
- MMP14 (matrix metallopeptidase 14): involved in, IEA
- UGT3A2 (UDP glycosyltransferase family 3 member A2): acts upstream of or within, IDA PMID:22621930
